Organism: Aspergillus nidulans FGSC A4
Source: Gene Ontology annotations
Aspect: molecular function
Evidence codes: IBA biological aspect of ancestor; IEA electronic annotation

Genes annotated directly (4):
- ANIA_05346: enables, IBA; IEA
- ANIA_06534 (mannosylinositol phosphorylceramide synthase catalytic subunit surA): enables, IBA
- ANIA_11000 (glycosyltransferase family 32 protein): enables, IBA
- gpi14: enables, IBA

Genes annotated directly: enables, IEA (7):
alg3 ANIA_00086 ANIA_02752 ANIA_08119 pmt1 pmt2 pmt4

Further genes annotated to more specific terms (19):
ANIA_10118 ANIA_04947 ANIA_10265 ANIA_02626 ANIA_08986 ANIA_04716 ANIA_01969 ANIA_05725 ANIA_01620 ANIA_07534 ANIA_06874 ANIA_04395 ANIA_06857 gpi10 smp3 ANIA_06571 ANIA_07672 ANIA_03588 ANIA_07562

GO term: mannosyltransferase activity
Catalysis of the transfer of a mannosyl group to an acceptor molecule, typically another carbohydrate or a lipid.
Identifier: GO:0000030
Parent terms: is a hexosyltransferase activity
Child terms with annotated genes: alpha-1,6-mannosyltransferase activity (12); alpha-1,2-mannosyltransferase activity (9); alpha-1,3-mannosyltransferase activity (2); dolichyl-phosphate-mannose-protein mannosyltransferase activity (3); GPI mannosyltransferase activity (1); dolichyl-phosphate beta-D-mannosyltransferase activity (1); beta-1,4-mannosyltransferase activity (1); alpha-1,4-mannosyltransferase activity (1); GlcNAc(2)-PP-Dol mannosyltransferase activity (5)
